Brenner tumor of the vagina
Homo sapiens, Enrichr library Rare Diseases AutoRIF ARCHS4 Predictions

Set type: genes associated with a disease
Resource: https://amp.pharm.mssm.edu/geneshot/

Genes (200):
SEC16A, UGGT1, PTPRF, FGFR4, WWC2, ASGR1, CCDC183, GPC3, LAMB1, ERGIC1, PLXNB2, SERPINF2, AGT, ESRP2, MLEC, ITPR3, A2M, ATN1, INPPL1, SERPIND1, GPR107, ZC3H7B, APLP2, APOA2, DUSP9,
KDELR1, F2, SUPT6H, TRRAP, SNX33, UGT2B10, MOGS, SEC23A, CTNND1, HGD, SURF4, KPNB1, CALR, RAB11FIP5, BCAM, PLOD2, SPTBN1, SLC38A2, PDIA6, FGL1, CLTC, APOH, PTK7, SMLR1, CANX,
OBSL1, RAD23B, P4HB, AMBP, PRRC2A, ABL1, DAG1, ATRN, LRP5, CHPF, EPHB4, FNDC3B, PTPN14, TRIO, CDC42BPB, ALB, C4B_2, CRLF1, NFIC, BCAR1, NUMA1, C2, PROC, HPN, EVC,
ARHGAP35, NOMO1, OSMR, TBX3, ACTN4, COL27A1, FGFRL1, STC2, PAH, SEC61A1, CALU, MTCL2, TMEM63B, IGFBP1, NACC1, INCENP, IRS1, NDRG1, GTF3C1, TTL, VAV2, DHRS2, C4A, SH3BP4, UBFD1,
ACACA, TSPAN9, HUWE1, SRRM2, SERPINA11, FRAS1, FN1, YAP1, ACSL3, PDIA4, TJP1, STAU1, MST1, WWC1, CFI, PLOD1, C5, PCNX3, FLNB, DVL3, LAMC1, MAVS, UBR4, CFAP251, POFUT1,
ARHGEF10, AFDN, LAMB2, AHSG, ANKRD52, RAI1, NFE2L1, SEMA4G, ALDH4A1, PRRC2B, RAB17, GANAB, SLC17A3, ADGRG6, BRPF3, JPT2, ACIN1, SLC39A7, MYO1C, MST1P2, DIDO1, MATN3, TM9SF4, CP, PTPRK,
EIF4G1, FOXA1, GLUD1, HDLBP, SERPINA7, CDH16, NID1, GPT2, RELN, ITIH3, RRBP1, NCOR2, GCN1, NDST1, SLC39A14, ASXL1, PRPF8, CERS2, F11, ABCC2, EPS8L2, PTMS, ACSS3, ERBB3, AP3D1,
CCND1, CNOT12, BPIFB2, APOB, FKBP10, SRCAP, PLCG1, SERPINH1, ITIH2, LARP1, POR, TRAM2, ASGR2, NOP9, SERPINA5, CREB3L2, AJUBA, F5, C3, IQGAP3, COL18A1, SLC12A4, AKT1, HYOU1, NOMO2
